microRNA set: response to growth factor (GO:0070848)
Species: Rattus norvegicus
Database: miEAA, GO Annotations indirect mature

microRNAs (4):
rno-miR-133a-3p rno-miR-21-5p rno-let-7d-5p rno-let-7i-5p
